15833844-Table2a
Homo sapiens, Harmonizome dataset GeneSigDB Published Gene Signatures

Study: PMID:15833844
Link: http://genesigdb.org/genesigdb/signaturedetail.jsp?signatureId=15833844-Table2a
Set type: PubMedID
Association: gene-PubMedID associations by PubMedID of publication reporting gene signature
Measurement: association by data aggregation

Genes (15):
ANXA4, ARPC1B, BIN1, CTSS, GATA6, HLA-F, HOXB7, IFI30, KIF3B, MICAL1, RAB20, RRBP1, SLC39A14, TCF3, UCP2
